# abnormal Purkinje cell mitochondrial morphology

Organism: Mus musculus
Source: Mouse Genome Informatics, Mammalian Phenotype annotations of single-gene genotypes

any structural anomaly of the semiautonomous, self replicating organelles in the Purkinje cells

Genes whose perturbation gives this phenotype (9):
- tip (tippy): tip/tip PMID:25626522
- Grid2 (glutamate receptor, ionotropic, delta 2): Grid2<ho-4J>/Grid2<ho-4J> PMID:18551174
- stu (stumbler): stu/stu PMID:7225892
- Hgsnat (heparan-alpha-glucosaminide N-acetyltransferase): Hgsnat<tm1a(EUCOMM)Wtsi>/Hgsnat<tm1a(EUCOMM)Wtsi> PMID:27491071
- Cacna1a (calcium channel, voltage-dependent, P/Q type, alpha 1A subunit): Cacna1a<tm2.1Kewa>/Cacna1a<tm2.1Kewa> PMID:23054835
- Bcl2l2 (BCL2-like 2): Bcl2l2<Gt(ROSA)41Sor>/Bcl2l2<Gt(ROSA)41Sor> PMID:18551174
- Slc25a46 (solute carrier family 25, member 46): Slc25a46<atc>/Slc25a46<atc> PMID:28376086
- Pvalb (parvalbumin): Pvalb<tm1Swal>/Pvalb<tm1Swal> PMID:16860487
- nr (nervous): nr/nr PMID:4698906

Identifier: MP:0014331
Synonyms: abnormal Purkinje neuron mitochondrial morphology; abnormal Purkinje neuron mitochondrion morphology
Parent terms: is a abnormal Purkinje cell morphology; is a abnormal neuron mitochondrial morphology
